Set: clathrin
Species: Homo sapiens
Database: Harmonizome dataset GeneRIF Biological Term Annotations
Set type: biological term
Association: gene-biological term associations from literature-supported statements describing functions of genes
Measurement: association by literature curation

Genes (122):
ACAP1, ACTC1, ADIPOR1, ADRA1A, ADRB2, AFTPH, AGFG1, AGTR1, ALK, AP1AR, AP1M2, AP2A2, AP2B1, AP2M1, APP, ARF6, ARFGAP1, ARFGAP3, ARHGDIA, ARR3, ATG16L1, ATP7A, CALY, CAV1, CBL,
CCR2, CD14, CD209, CKAP5, CLINT1, CLTA, CLTB, CLTC, CLTCL1, CLU, COPA, CR1, CTSG, CYSLTR1, CYSLTR2, DAB2, DLG1, DNAH1, DNAJC6, DNM1, DNM1L, DNM2, DSG3, EGF, EGFR,
ELANE, EPHA2, EPS15, FCAR, FCHO2, FKBP6, FNBP1, GAK, GCC2, GGA1, GGA2, GGA3, GJA1, GRK2, GZMB, HIP1, HIP1R, HPS3, HRH2, HSPA1B, IGF1R, INPP5B, ITGA2, ITGB1, JUN,
KIF13A, LDLR, LITAF, M6PR, MAP3K10, MEGF10, MLLT10, MUC1, MYLIP, NEWENTRY, NFKB1, NOD2, P2RX7, PAK1, PICALM, PIK3C2A, RAB22A, RAB5A, RAB6A, RABEP1, RABGEF1, RNF111, SCARB2, SCLT1, SCNN1A,
SCNN1B, SCNN1G, SH3KBP1, SMAD4, SNX4, SNX9, STAMBP, STAMBPL1, SYK, SYNRG, TACC3, TFAP2A, TLR1, TLR2, TLR6, TOLLIP, TOM1, TP53, UNC119, VAMP4, VAMP7, XRCC6
